Organism: Gallus gallus
Source: miEAA, miRBase Chromosomes mature

microRNAs (2):
gga-miR-7478-3p gga-miR-7478-5p

microRNA set: AADN04002188.1
